Organism: Schizosaccharomyces pombe
Source: PomBase single-locus phenotype annotations

Genes whose perturbation gives this phenotype (8):
- rik1 (CLRC ubiquitin ligase complex WD repeat protein Rik1): rik1delta (deletion, microscopy) PMID:15197176
- kms1 (protein Kms1): kms1-1 (partial_nucleotide_deletion, Not assayed or wild type, microscopy) PMID:9150257
- rap1 (telomere-binding protein Rap1): rap1-DD337AA (amino_acid_mutation, Not assayed or wild type, microscopy) PMID:26058898; rap1-D499A,E500A (amino_acid_mutation, Not assayed or wild type, microscopy) PMID:30462301; lot2-s17 (unknown, Not assayed or wild type, microscopy) PMID:9572142
- bqt3 (bouquet formation protein Bqt3): bqt3delta (deletion, microscopy) PMID:19948484
- bqt2 (bouquet formation protein Bqt2): bqt2delta (deletion, microscopy) PMID:16615890
- bqt4 (integral nuclear inner membrane protein Bqt4): bqt4delta (deletion, microscopy) PMID:19948484; bqt4-deltaN (partial_amino_acid_deletion, Not assayed or wild type, microscopy) PMID:19948484; bqt4-F61A (amino_acid_mutation, Not assayed or wild type, microscopy) PMID:30462301
- taz1 (telomere length regulator): taz1-uv3 (amino_acid_mutation, Not assayed or wild type, microscopy) PMID:9572142; taz1delta (deletion, microscopy) PMID:9572143; taz1delta (deletion, microscopy) PMID:11676925
- dlc1 (dynein light chain Dlc1): dlc1delta (deletion, microscopy) PMID:11907273

Further genes annotated to more specific terms (2):
bqt1 mto1

Phenotype: abnormal meiotic telomere clustering
A meiosis phenotype in which meiotic telomere clustering is abnormal. Meiotic telomere clustering is the dynamic reorganization of telomeres in early meiotic prophase, during which meiotic chromosome ends are gathered in a bouquet arrangement at the inner surface of the nuclear envelope proximal to the spindle pole body.
Identifier: FYPO:0000172
Synonyms: abnormal bouquet formation
Parent terms: is a abnormal meiosis; is a localization phenotype during meiotic cell cycle
Child terms with annotated genes: abolished meiotic telomere clustering (6)
